Kinase: AKT1 (AKT serine/threonine kinase 1)
Organism: Homo sapiens
Source: KEA3, HIPPIE library
Content: binding partners from HIPPIE

Interacting proteins (461):
MTA3, CDKN1A, ESR1, AKT3, CHEK1, NGB, MAPK8IP1, AGR3, RHEBL1, COMMD1, PDGFRA, PTPN1, ARHGEF7, SMAD7, PAK6, BAX, KHSRP, NR4A1, PPP1CC, SMARCB1, RAF1, ASXL1, PRKDC, NFKBIE, ACAT2,
HTT, SH2B2, PSMC5, MDH1, SH3RF1, AHNAK, RHEB, NCF1, ITGB3, INPPL1, GABBR2, MAP3K5, IKBKB, FGFR1, RPS6KB1, YWHAZ, DCTN1, PRKCQ, STAT1, ARHGAP32, SNAI1, CREBBP, ANKRD24, HK1, PPP1CB,
GFAP, JAK3, SKI, ZNF691, VHL, GATA1, PIK3CB, CTTN, PEA15, YWHAG, EIF4E, PTPA, KMT2B, TPM2, CASP9, PDK1, PDZK1, EGLN1, SREBF1, SMAD2, LDHA, NCOA4, EP300, PPARGC1B, PLP1,
ATP6V0A2, IMPDH2, DDX5, AHSA1, TERF2IP, CREB1, TEAD2, CD81, CTNNA1, ARRB1, RASSF1, ACAP1, HSPA8, UBP1, RARA, DNMT1, RASL10B, SMARCC2, BAD, IRAK1, SETDB1, CCNF, BUB1, PAK1, WNK4,
MAPK9, CHN2, PSMB4, ARNT, AKT1, IQGAP1, BAIAP2, NOL4, BRCA1, MTOR, PA2G4, CASP3, ALDOA, CSK, NFKBIB, TERT, HMOX1, HSPA4, KDELR2, HSPA5, ITSN1, PIK3R1, SRPK2, PKN2, FANCA,
GIT1, IKBKG, H2BC21, ERBB2, PIAS1, CCDC88A, PIK3CD, METTL1, NF2, NCF1C, NRAS, TRAF4, SORBS2, GAB1, MAD1L1, MTCP1, SIRT1, CARD11, CAMK2A, TOPBP1, PPP1R3A, SOX4, MAP2K6, CCNE1, PHLPP1,
HDAC3, TNK2, HSP90AB1, PEBP4, MS4A2, IRS1, AKT1S1, AR, NGFR, KTN1, STK4, GLI2, BCL3, GSK3A, PHB2, CSNK2A1, KLHL3, ARHGEF6, PEBP1, PIK3R2, UCHL1, MSH2, SINHCAF, PPA1, ZRANB1,
CARHSP1, ARHGEF2, CTDSP2, THEM4, SERPINE1, SNCB, MUL1, SMAD4, EGFR, TBK1, MAPK14, APLP2, PRKCZ, KAT6A, CLTC, NR2F2, HSPB1, ALYREF, MYD88, PFKFB2, ITPR3, CLK2, PIAS2, SLC9A1, STUB1,
BRAF, TCOF1, SERPINB5, JAK1, USP4, PI4K2B, FAM110C, BPGM, CD44, TNFSF11, TIAM1, ENO1, CHUK, ITGB4, KCNRG, IL13RA2, TUBB4B, TRMT2B, NSF, PKN1, ATXN1, EEF1G, FGF2, RAB5A, CEP76,
APPL1, CCND2, PDE3A, PYGO2, CTBP1, LATS2, PICALM, CLIP3, AHSG, RICTOR, AKTIP, MAPK8, PPP2CA, TEK, NF1, PPL, CSF2RB, TMCC2, MAP2K4, CASC3, MDM2, MYC, NPM1, XIAP, CEP57L1,
PPM1A, TTC3, NHERF1, PLXNA1, PPP1CA, MAPKAP1, NCOR2, ITPR1, CUL1, ARHGAP29, SRR, YWHAQ, NIBAN1, MAP3K8, GET4, CDKN1C, MDM4, TRHDE, ST14, IBTK, TNFRSF11A, MAP2K3, FZR1, YBX1, CLASP2,
CDKN2C, GNB1, CD40, IL24, IGF1R, TCL1B, PINK1, SORBS3, PDE3B, NR3C1, BECN1, FANCI, FKBP5, CDK6, ACO1, PPP3CA, GRB10, LRRK2, TP53, FOXO4, EGF, PLEKHO1, FAS, PPP2R1A, CDC42,
S1PR1, DPY19L2, PPIA, PMS2, NFKBIA, GAPDH, PDHB, ARF6, TSC1, PFKFB1, ACTA1, PHLPP2, CYLD, ZHX1, MAPK1, RELA, PIK3CG, CDC37, IRF3, EEA1, KAT2B, ARRB2, FGF1, BCL2L11, DNAJB1,
PDK2, ZFP36L1, RNF11, GSK3B, FRS2, PTPN3, PREX1, PLXNB1, MARK2, ATP1A1, TBC1D4, PICK1, SMAD3, AAVS1, GLIS2, PARD6A, TCL1A, CELSR2, CBLC, MLH3, PLCG1, GDA, SLC16A4, FGFR4, MRC2,
ARAF, FHL1, PIK3R3, BCAR1, PTK2, TRIB3, UXS1, APOH, YAP1, CDKN2B, AGAP2, PIK3CA, NOTCH1, CCNA2, STK11, EPSTI1, GRIN2A, JADE1, RAC1, FANCD2, PKM, BIRC2, NFE2L2, BCL2L1, VEGFA,
ERBB3, TLR2, ILK, EPOR, SKP2, RPTOR, TTC19, ARFIP2, NEDD4, TNFRSF1A, MAP2K5, KRT10, MAP3K11, FOXO3, RAB3D, CDK4, SOAT2, MTUS2, CDH5, SFN, TPM4, CCNI, VIM, OSGIN1, AKT2,
WNK1, USP8, BCL10, GATA2, SMARCC1, ESR2, CTNNB1, AXIN1, EIF4A1, EPHA2, RGCC, RPE, STAT5A, DAB2IP, MST1R, PRKAR2A, H2BC3, ENO2, HSPA9, STAT3, TCL6, SULT4A1, NOS3, RASD2, NSD3,
KAT2A, PDPK1, GJA1, TRAF6, CDKN1B, IGSF8, S100A14, THRSP, GAB2, CASP8, CDH1, STK3, FBXW7, HBB, HIF1A, SNCA, PTEN, MAPT, TFF1, HSP90AA1, UBE2S, CAMKK1, ACTB, TSC2, SKIC3,
AURKA, SRC, EZH2, PTGDS, RNF115, CKB, FOXO1, PRKCB, GYS2, APP, PRG2
